Relations of Homo sapiens EEFSEC in MSigDB transcription factor motif sets, through Pathway Commons

EEFSEC has its expression controlled by ELK1; HSF1; HSF2; SP1.